Organism: Danio rerio
Source: Alliance of Genome Resources disease annotations
Evidence codes: IEA electronic annotation; TAS traceable author statement

Associated genes (25):
- add3a (adducin 3 (gamma) a): implicated, TAS (sa819) PMID:27526058
- adipoqa (adiponectin, C1Q and collagen domain containing, a): marker via orthology, IEA based on ADIPOQ (Hsa)
- adipoqb (adiponectin, C1Q and collagen domain containing, b): marker via orthology, IEA based on ADIPOQ (Hsa)
- cxcl8a (C-X-C motif chemokine ligand 8a): marker via orthology, IEA based on CXCL8 (Hsa)
- cxcl8b.1 (C-X-C motif chemokine ligand 8b, tandem duplicate 1): marker via orthology, IEA based on CXCL8 (Hsa)
- cxcl8b.3 (C-X-C motif chemokine ligand 8b, tandem duplicate 3): marker via orthology, IEA based on CXCL8 (Hsa)
- ggt1a (gamma-glutamyltransferase 1a): marker via orthology, IEA based on GGT1 (Hsa)
- ggt1b (gamma-glutamyltransferase 1b): marker via orthology, IEA based on GGT1 (Hsa)
- gli2a (GLI family zinc finger 2a): marker via orthology, IEA based on GLI2 (Hsa)
- gli2b (GLI family zinc finger 2b): marker via orthology, IEA based on GLI2 (Hsa)
- icam3 (intercellular adhesion molecule 3): implicated via orthology, IEA based on ICAM1 (Hsa)
- ptena (phosphatase and tensin homolog A): marker via orthology, IEA based on PTEN (Hsa)
- ptenb (phosphatase and tensin homolog B): marker via orthology, IEA based on PTEN (Hsa)
- shha (sonic hedgehog signaling molecule a): marker via orthology, IEA based on SHH (Hsa)
- shhb (sonic hedgehog signaling molecule b): marker via orthology, IEA based on SHH (Hsa)
- si:ch73-236c18.3 (si:ch73-236c18.3): marker via orthology, IEA based on GGT1 (Hsa)
- si:ch73-59p9.2 (si:ch73-59p9.2): marker via orthology, IEA based on GGT1 (Hsa)
- si:dkey-222h21.12 (si:dkey-222h21.12): marker via orthology, IEA based on GGT1 (Hsa)
- sox17 (SRY-box transcription factor 17): implicated via orthology, IEA based on Sox17 (Mmu)
- spint1a (serine peptidase inhibitor, Kunitz type 1 a): marker via orthology, IEA based on SPINT1 (Hsa)
- spint1b (serine peptidase inhibitor, Kunitz type 1 b): marker via orthology, IEA based on SPINT1 (Hsa)
- spint2 (serine peptidase inhibitor, Kunitz type, 2): marker via orthology, IEA based on SPINT2 (Hsa)
- spp1 (secreted phosphoprotein 1): implicated via orthology, IEA based on SPP1 (Hsa)
- tgfb1a (transforming growth factor, beta 1a): marker via orthology, IEA based on TGFB1 (Hsa)
- tgfb1b (transforming growth factor, beta 1b): marker via orthology, IEA based on TGFB1 (Hsa)

Disease: biliary atresia
A cholestasis characterized by blockage of the ducts that carry bile from the liver to the gallbladder.
Identifier: DOID:13608
Synonyms: atresia of bile duct; congenital biliary atresia; extrahepatic biliary atresia; Familial Extrahepatic Biliary Atresia; idiopathic extrahepatic biliary atresia
Parent terms: is a cholestasis; is a bile duct disease; is a Digestive System Abnormalities
